HOXA11 (homeobox A11)
Homo sapiens, DoRothEA, low-confidence levels D and E

Confidence scale: A (highest, curated) to E (lowest, predicted from motifs or co-expression)

Confidence E, negative mode of regulation (1):
- HOXA10 (homeobox A10)

Confidence E, positive mode of regulation (438):
TBC1D23, PAX9, LMO3, ACSM4, BTBD3, SRPK2, KRTAP10-1, CCDC102B, RIGI, EEF1A1, ATP11B, GPR137B, RABGAP1L, PBDC1, PDHA2, DACT1, ZBTB42, F11, PHYKPL, ENO4, PTPRM, COPS8, EMC3, RANBP3, PISD,
ZNF611, RPS4Y1, RSPO1, ZNF454, SND1, GRB14, NPIPA5, ATXN2L, GUCA2B, PHACTR3, DLG1, ZNF681, HOXC5, P2RY10, ZNF273, ST18, TTPA, COX4I1, POLK, FAT4, LARP4, BMERB1, TBC1D3H, CCL3L1, CENPM,
PCBP3, RPL26, DMD, OXR1, DDX55, G6PD, MYEF2, NDE1, SMR3A, DNAJC30, DCAF16, CCDC80, DNAJC19, GLUL, DENND2B, TBC1D3L, SLC27A2, REPIN1, DOK6, TRMT9B, HOXC11, SETD9, RPS24, HOXC9, TSHZ2,
NUSAP1, FYN, LAMA1, ATP2B1, DGKZ, SOX13, SNX14, KXD1, MARCHF10, N4BP2L2, GCNT2, KIAA2013, SPATA3, PHLDB2, CPVL, HOXC4, USP54, RPL23, TNFSF4, KCTD3, RBM26, SLC31A1, HOXD13, PITHD1, RALGPS1,
TMEM196, PRSS1, COL28A1, CZIB, TANC2, NEMP2, KCNE4, CEP97, ZNF92, QDPR, HIPK3, NCAPD2, ITGB2, TTN, COPS7A, TSGA10, TSTD3P, VWA3B, FKBP15, CASK, THYN1, NOAZFP, SHC1, ZNF484, COMMD1,
ARHGAP32, TBC1D21, AZI2, HOXA6, TSACC, BRIP1, DPP3, CHD9, TMEM174, TRIM44, LIMS2, ZDHHC17, TMEM200A, MGAT4D, KRT34, ZNF431, PCNX1, ZNF43, GLIS3, PHKG2, MRPL51, ZNF75A, FGFBP2, YJU2B, CSNK1A1,
FSAF1, BABAM2, UBE2U, HOXB3, ZNF85, SATB2, IGSF3, ZNF680, PGAM4, MGAM2, NPHP4, UBR4, ATOSB, SPDL1, TEKT1, ZNF729, DOCK8, TP53I11, UGT2B10, C16orf89, PATJ, LCE3D, MIDEAS, ZNF716, TGIF1,
CARF, NKX2-4, MPHOSPH9, PTK2B, ODAD2, LCE3E, STIM1, RANBP9, RFPL4A, LAIR2, OR9I1, ARHGAP28, DEFB123, ZNF714, PRM3, UGT2B15, EMX2, OR2T35, HNMT, PAX3, HOXC13, ACKR4, MUSK, CEBPE, CHAC1,
POLM, NPIPA3, HOXC6, KDM7A, DHX35, CPNE8, GRHL2, HOXC10, UGGT1, RPP21, HOXA9, HTR4, NUPR2, CRYZL1, SNAI3, NCR1, TPP1, CYSLTR1, AARD, PATE3, AURKC, MARK2, ZNF100, PYCR2, MRPS28,
CDK2AP1, OR4C16, CCDC88A, TOR1AIP2, TLE3, XRN1, RSPH6A, VPS13A, TYW5, SMYD3, LMBR1, RUNX1T1, PROM2, IL2, TBX4, RBM23, EDC4, KANK1, LCE1F, AGO3, TRIM21, OR10H2, OR8B2, SIM2, FTCD,
OR2T2, NPIPA1, SH3BP1, BCLAF3, GNPAT, HOOK1, MYB, DPYSL3, ZNF735, ARHGAP29, KRTAP4-6, UIMC1, TJP2, AGXT, SLC47A2, B3GNT5, FDCSP, OIP5, YJU2, ARLN, ZRANB2, MPPED1, NUCKS1, TTI2, MPP4,
BUD23, FOLH1, DEFA6, EMC8, RBM25, NPIPA7, CELA2B, DOCK10, GBA2, PRPF19, ELP3, SIM1, IPO8, TMEM247, MEP1B, GHR, BARHL2, NEK4, HOXA13, NOD1, SLC35E3, DLAT, SPRR2D, GAS2, AARSD1,
CHD5, SMARCC1, CXorf58, MTRNR2L5, FBXO7, APOD, RIMKLA, MBD3, YTHDF2, WFDC2, SBSN, TPX2, PPWD1, ZNF529, ZNF493, TCERG1, PRDM6, KRT1, PPP1R11, CCL3, KIAA1586, FRRS1, FBXO33, COMT, NFATC3,
OR1S2, FRMD6, PYGO1, COL3A1, METTL13, CRYGN, PAF1, IQCF5, DGCR6L, CEP192, NDRG1, GNPTAB, SRRM4, NMNAT3, NT5C, CRNN, SAMD12, PCF11, ARID5B, ST7L, PSPH, OR2A14, ACADM, CCT3, CYFIP1,
GAS1, MBD5, EDN3, E4F1, AMOTL2, PPP1R3B, MACF1, SLC9A4, PRELID2, SPON2, INTS7, CP, GARIN6, SLC3A2, ADAR, UGT2B17, IKBKG, RPGRIP1, COL18A1, PRL, ADAM19, PIP4P1, ZZZ3, HOXC8, LLPH,
UBR1, SLC30A5, ACTL8, THAP8, DNAJB2, STX4, TNFSF10, GDF7, CNOT11, CDH7, STK31, ADARB2, THOC5, SLC1A3, CELF1, CNGA1, EPRS1, GPR101, TEX11, CDADC1, GSN, ASB3, PAMR1, ARHGEF7, PPL,
GNAT1, MRPS18C, FYCO1, TXNL4A, EXOC8, OR5AN1, DDX50, WDR62, TRPM8, SERPINB5, STMND1, KLHL3, PDE11A, OR8I2, SBK1, TAS2R1, CRLS1, TDRP, OPLAH, PSAP, WWP2, ADO, SMR3B, CUX2, POLR2G,
STAB1, NUCB2, SLC38A1, RGS21, NDUFS3, HUWE1, RFFL, TXNIP, TPTE2, HLA-DOB, TMEM217, LRP1B, AKAP3
